# CTD-2267D19.6

Organism: Homo sapiens
Source: miEAA, NPInter mature

microRNAs (7):
hsa-miR-149-3p hsa-miR-154-3p hsa-miR-370-3p hsa-miR-377-3p hsa-miR-382-5p hsa-miR-539-3p hsa-miR-1298-5p
